# positive regulation of intracellular transport of viral material

Organism: Rattus norvegicus
Source: Gene Ontology annotations
Aspect: biological process
Evidence codes: ISO sequence orthology

Any process that activates or increases the frequency, rate or extent of intracellular transport of viral material.

Genes annotated directly (1):
- Fmr1 (fragile X messenger ribonucleoprotein 1): involved in, ISO

Identifier: GO:1901254
Synonyms: activation of movement of virus within host cell; activation of viral egress; positive regulation of movement of virus within host cell; positive regulation of viral egress; up regulation of egress of virus within host cell; up regulation of movement of virus within host cell
Parent terms: is a regulation of intracellular transport of viral material; is a positive regulation of viral life cycle
Regulates: positively regulates intracellular transport of virus
